Organism: Mus musculus
Source: Enrichr library miRTarBase 2017
Set type: experimentally supported targets of a microRNA
Resource: http://mirtarbase.mbc.nctu.edu.tw/

Genes (32):
- Scoc (short coiled-coil protein)
- Cyp19a1 (cytochrome P450, family 19, subfamily a, polypeptide 1)
- Ado (2-aminoethanethiol dioxygenase)
- Sycp2 (synaptonemal complex protein 2)
- Cdc27 (cell division cycle 27)
- Gpalpp1 (GPALPP motifs containing 1)
- Emx2 (empty spiracles homeobox 2)
- Aldh1l2 (aldehyde dehydrogenase 1 family, member L2)
- Ogdh (oxoglutarate (alpha-ketoglutarate) dehydrogenase (lipoamide))
- Rhbdl1 (rhomboid like 1)
- Fam78b (family with sequence similarity 78, member B)
- Rgs4 (regulator of G-protein signaling 4)
- Rnmt (RNA (guanine-7-) methyltransferase)
- Slc12a2 (solute carrier family 12, member 2)
- Mc1r (melanocortin 1 receptor)
- C17ORF100
- Heca (hdc homolog, cell cycle regulator)
- Trim5 (tripartite motif-containing 5)
- Mlph (melanophilin)
- Nr2c1 (nuclear receptor subfamily 2, group C, member 1)
- Hopx (HOP homeobox)
- Atp2a2 (ATPase, Ca++ transporting, cardiac muscle, slow twitch 2)
- Zfp62 (zinc finger protein 62)
- Rgs17 (regulator of G-protein signaling 17)
- Arid4b (AT-rich interaction domain 4B)
- Fhip2b (FHF complex subunit HOOK interacting protein 2B)
- Atl2 (atlastin GTPase 2)
- Slc16a9 (solute carrier family 16 (monocarboxylic acid transporters), member 9)
- Aqp3 (aquaporin 3)
- Ppp1r3d (protein phosphatase 1, regulatory subunit 3D)
- Wdr59 (WD repeat domain 59)
- Otud6b (OTU domain containing 6B)

Gene list: mmu-miR-664-3p
